# SOX1 (SRY-box transcription factor 1)

Organism: Homo sapiens
Source: ChEA3 tissue library, adipose
Content: genes co-expressed with the factor in samples of this tissue

Co-expressed genes (300):
RP11-220H4.6, AC010894.4, SFN, DPP3P1, AC006026.9, RP11-352B15.5, MYH6, RP11-555H23.1, FARSBP1, RP11-142L4.2, MYH13, VDAC1P3, KRT73, RP11-12M9.4, PPP1R3A, RP11-959F10.5, CHCHD3P1, ATP2A1, RP11-37J13.1, GJA6P, GAPDHP44, RP11-96J19.1, RP11-12M9.3, FDPSP1, RP4-654C18.1,
AC087499.5, PPIAP31, RP11-561N12.1, RP11-716A19.3, RP3-352A20.1, KRT8P40, KLK13, KRT89P, SOX2, MYH4, DNAJC8P1, ACTN3, CTB-23I7.2, FABP3P2, CHCHD3P3, CTD-2643K12.1, RCC2P4, MYL7, ACTG1P12, CYCSP1, AP000619.6, GAPDHP65, KRT13, LCE4A, ALDOAP1,
KRT74, RP1-52J10.9, RP1-43O17.1, KRT17P1, LCE1D, TNNI3, LCE2D, KRT76, LCE5A, KRT8P11, LCE1A, LIPK, KRT17P2, LCE2B, KRT75, LORICRIN, NPM1P37, LCE1C, RP11-467N20.7, LCE1B, KRT15, SERPINB12, VDAC1P2, LCE1F, RP11-342M1.6,
CSRP3, GAPDHP63, RP1-144F13.4, MYH8, KRT6B, ARL4AP1, MYL3, PRR13P4, CACYBPP2, DPP3P2, RP5-1053E7.3, RP11-516A11.1, KRT8P13, RP13-313G19.2, RP11-120B7.1, PSAT1P2, KRT32, KRT4, RP1-101G11.2, ALOXE3, HNRNPA1P51, ALDOAP2, RPS4XP20, RP11-361M4.1, APOBEC2,
RPL15P1, IGBP1P3, CYCSP38, RP11-12P19.2, RP11-672L10.5, MYH7, RP11-397E7.2, SDHDP2, LCE1E, XKRX, CNFN, NDUFB9P2, COPS5P1, RP3-507I15.1, GAPDHP51, CTD-2544L4.1, THUMPD3P1, UBE2D3P2, GAS2L1P2, RP11-758G22.1, MTCO1P24, SULT1D1P, KRT18P33, RP11-524L6.2, RP11-30K9.7,
DHRS7C, KRT17P3, RP3-426I6.2, ITGB1BP2, RP11-44N17.1, CYP2A7, CTB-52I2.4, RAB1C, GAPDHP37, DNAJB1P1, RP11-697E2.7, SERPINB5, ABCA12, GMFBP1, RP11-215G15.4, VDAC1P11, RP11-747H12.4, RP11-267D19.2, API5P1, CTAGE12P, NUTF2P7, AC092569.2, ZFAND6P1, GSTA5, UBE2NL,
NMD3P1, AP000593.5, RP1-261D10.1, PA2G4P1, EEF1A1P12, TNNC2, COX6CP16, RPS7P11, RP4-570O12.2, TNRC18P2, BUB1B-PAK6, BMI1P1, DNAJC19P9, EFL1P1, EEF1A1P24, PKMP1, NPM1P49, NPM1P50, RAD17P1, RP11-293D9.2, GRHL3, RP11-411B10.5, CTA-714B7.4, POF1B, GAPDHP29,
ANP32BP3, WIF1, VDAC1P5, FAF2P1, RP11-388B24.4, VSIG8, CAPNS2, OR7E162P, ABCD1P5, AFG3L2P1, IPO7P2, KRT19, IMPDH1P4, NAP1L1P2, RP11-109P14.8, MYH1, AC092573.2, CH17-125A10.1, IPPKP1, KRT27, KRT2, FOXN3P1, CTAGE10P, PAICSP2, C1DP2,
RPL7AP38, RP11-438O11.1, AC104131.1, EEF1A1P16, RP11-325O24.2, PCNPP3, TLK1P1, AC104651.2, RPLP0P11, RP11-429H5.1, AC005077.7, RP11-164H5.1, CTD-2538A21.1, RP13-93L13.2, RP11-322A17.1, ACTA1, PMPCAP1, RPL7P5, HMGB3P27, RP4-785G19.2, KRT78, RPL36AP21, NUFIP1P1, RP11-42D20.1, HSPD1P2,
EIF5AP4, RP11-434I12.5, PPP1R14BP2, SUCLA2P3, RPL4P2, RP11-538P18.1, IMMTP1, RP11-347C18.1, TCEA1P3, ZFYVE9P2, CTC-260E6.2, DSC1, SEPHS1P4, SMARCE1P1, ATP5PBP7, COP1P1, RPL31P35, WWP1P1, HMGB3P13, ATP5F1BP1, RPS4XP6, HNRNPA1P74, TNNI2, TBCAP1, EEF1GP3,
GOT2P3, KCNMB2, RP3-514P16.1, AC105402.3, EEF1B2P2, RP11-718B12.1, DCAF8L2, AC016772.4, RPL4P3, LA16C-3G11.7, RP11-92C4.4, PIN4P1, PKMP4, KRT18P29, HMGA1P6, AC079305.5, ALDH7A1P3, RP11-265G8.3, RP11-274J2.1, RP11-190A12.7, VDAC1P10, RPL24P4, ANP32BP1, AC000077.2, RP11-744H18.1,
GS1-590J6.2, SNRPCP10, ALOX12B, RP13-347D8.1, CERS3, RP11-409C19.2, RPL17P51, ENSAP2, SETP3, PES1P2, RP11-460I13.6, RP11-379K17.5, RPS7P6, TCP1P1, KRT19P1, RP11-73B8.2, EEF1A1P17, ARHGAP42P1, RPS8P3, ATP5MC2P1, RBMXP1, CTC-398G3.2, SETP1, RP11-643G16.3, RPS8P6
